Liver_Skawran08_272genes
Homo sapiens, GeneSigDB

Table 4. List of chromosome bands and their annotated gene sets found upregulated most significantly by gene set enrichment analysis in hepatocellular carcinoma and adenoma  respectively; Upregulated in hepatocellular adenoma

Tissue: Liver
Study organism: Human
Platform: Custom cDNA Array
Source paper: PMID 18277965, Table4b1

Genes (242):
A2M, ABCC8, ACRBP, ADM, AICDA, AKAP3, AMPD3, AP2A2, APBB1, APOBEC1, ARFIP2, ASRGL1, ATF7IP, B3GAT3, BCL2L14, BET1L, BMAL1, BORCS5, BSCL2, C1RL, C1S, C3AR1, CACNA1C, CALCA, CALCB,
CARS1, CAVIN3, CCKBR, CCND2, CD151, CD163, CD4, CD5, CD6, CD69, CD9, CDCA3, CDKN1B, CDKN1C, CHD4, CHRM1, CHRNA10, CIMAP1A, CLSTN3, CNOT12, CREBL2, CSRP3, CTNND1, CTSD, DCHS1,
DCP1B, DDB1, DEAF1, DENND2B, DKK3, DTX4, DUSP16, DUSP8, DYRK4, EEF1G, EIF4G2, EMP1, ENO2, EPS8L2, ETV6, FABP5, FADS1, FADS2, FBXL14, FEN1, FERRY3, FKBP4, FOXJ2, FOXM1, GABARAPL1,
GDF3, GLYAT, GNB3, GPR19, GRIN2B, GSG1, GTF2H1, GUCY2C, H19, HBE1, HEBP1, HPS5, HPX, HRAS, HTATIP2, IFITM1, IFITM2, IFITM3, IGF2, ILK, INCENP, INS, IRAG1, IRF7, KCNA1,
KCNA5, KCNC1, KCNQ1DN, KLRB1, KLRC1, KLRD1, KLRG1, LDHA, LDHC, LMO1, LPXN, LRP6, LSP1, LTBR, M6PR, MED19, MFAP5, MLF2, MRPL16, MRPL17, MRPL23, MS4A1, MS4A2, MS4A4A, MS4A5,
MS4A6A, MS4A6E, MS4A7, MS4A8, MUC5B, MUC6, MYOD1, NAV2, NDUFA9, NELL1, NINJ2, NRIP3, NUCB2, NUP98, NXF1, OLR1, OSBP, OSBPL5, P3H3, PARVA, PDE3B, PEX5, PGA5, PHC1, PHLDA2,
PIDD1, PIK3C2A, PKP3, PLAAT4, PLEKHA7, PNPLA2, PPFIBP2, PRG2, PRH1, PRR4, PSMA1, PSMD13, PTH, PTMS, PTPN6, PZP, RAB3IL1, RAD51AP1, RAD52, RBP5, RNF141, ROM1, RPL27A, RPS27, RRM1,
SAA1, SAA2, SAA4, SCGB1A1, SCGB2A1, SCGB2A2, SCNN1A, SCUBE2, SERPING1, SLC15A3, SLC22A6, SLC22A8, SLC22A9, SLC25A22, SLC2A14, SLC2A3, SLC3A2, SLC43A1, SLC43A3, SLC67A1, SLC6A12, SLC6A13, SLC6A5, SMPD1, SOX6,
SSRP1, STIM1, STK33, SYT7, TAF10, TAF6L, TALDO1, TAS2R14, TCN1, TEAD1, TEAD4, TH, TIMM10B, TNFRSF1A, TNNI2, TNNT3, TOLLIP, TPH1, TRIM22, TRIM3, TRIM6, TRIM66, TSG101, TSSC4, TUB,
TULP3, UBE2L6, UBQLN3, USH1C, USP47, USP5, VAMP1, VWF, WEE1, WNT5B, YPEL4, ZDHHC13, ZDHHC5, ZNF143, ZNF195, ZNF214, ZNF384
